cortical thymic epithelial cell, thymus
Homo sapiens, Human Reference Atlas ASCT+B tables

Located in: thymus epithelium
Organ: thymus
References: https://doi.org/10.1126/science.aay3224; https://doi.org/10.1182/blood-2008-11-187633.; https://doi.org/10.3791/50951

Gene markers (10):
- CCL25 (C-C motif chemokine ligand 25)
- COX7A1 (cytochrome c oxidase subunit 7A1)
- CTSV (cathepsin V)
- GNG11 (G protein subunit gamma 11)
- PDLIM1 (PDZ and LIM domain 1)
- PLTP (phospholipid transfer protein)
- PRSS16 (serine protease 16)
- PSMB11 (proteasome subunit beta 11)
- S100A14 (S100 calcium binding protein A14)
- SCX (scleraxis bHLH transcription factor)

Protein markers (6):
- CD45-
- Beta2i+
- Beta1i+
- CDR2+
- Beta5t+
- EpCAM(lo)
